Organism: Saccharomyces cerevisiae S288C
Source: Gene Ontology annotations
Aspect: biological process
Evidence codes: IGI genetic interaction; IMP mutant phenotype

Genes annotated directly (3):
- CDC5 (polo kinase CDC5): involved in, IMP (occurs in cellular bud neck; happens during mitotic telophase; has input RHO1) PMID:16763112
- RSR1 (Ras family GTPase RSR1): involved in, IMP (has input CDC42) PMID:14988726
- TOR2 (phosphatidylinositol kinase-related protein kinase TOR2): involved in, IGI with SAC7 PMID:9038344; IGI with ROM2 PMID:9038344; IGI with RHO2 PMID:9038344; IGI with RHO1 PMID:9038344; 1 more

GO term: positive regulation of Rho protein signal transduction
Any process that activates or increases the frequency, rate or extent of Rho protein signal transduction.
Identifier: GO:0035025
Synonyms: up regulation of Rho protein signal transduction; up-regulation of Rho protein signal transduction; upregulation of Rho protein signal transduction
Parent terms: is a regulation of Rho protein signal transduction; is a positive regulation of small GTPase mediated signal transduction
Regulates: positively regulates Rho protein signal transduction
